# ooplasm

Organism: Macaca mulatta
Source: Gene Ontology annotations
Aspect: cellular component
Evidence codes: IEA electronic annotation

The cytoplasm of an ovum.

Genes annotated directly (2):
- SCAPER (S-phase cyclin A associated protein in the ER): located in, IEA
- PADI6 (peptidyl arginine deiminase 6): is active in, IEA

Further genes annotated to more specific terms (2):
- KHDC3L (KH domain containing 3 like, subcortical maternal complex member)
- TLE6 (TLE family member 6, subcortical maternal complex member)

Identifier: GO:1990917
Parent terms: is a cytoplasm
Child terms with annotated genes: cytoplasmic lattice (3)
